Gene list: PLA2G4A
Species: Homo sapiens
Database: Harmonizome dataset Pathway Commons Protein-Protein Interactions
Description: phospholipase A2, group IVA (cytosolic, calcium-dependent). This gene encodes a member of the cytosolic phospholipase A2 group IV family. The enzyme catalyzes the hydrolysis of membrane phospholipids to release arachidonic acid which is subsequently metabolized into eicosanoids. Eicosanoids, including prostaglandins and leukotrienes, are lipid-based cellular hormones that regulate hemodynamics, inflammatory responses, and other intracellular pathways. The hydrolysis reaction also produces lysophospholipids that are converted into platelet-activating factor. The enzyme is activated by increased intracellular Ca(2+) levels and phosphorylation, resulting in its translocation from the cytosol and nucleus to perinuclear membrane vesicles. [provided by RefSeq, Jul 2008] (NCBI Entrez Gene Database, 5321)
Link: http://www.ncbi.nlm.nih.gov/gene/5321
Set type: interacting protein
Association: protein-protein associations from low-throughput or high-throughput protein-protein interaction data
Measurement: association by data aggregation

Genes (1273):
ABCA1, ABCA9, ABCB1, ABI1, ABR, ABRA, ACACA, ACACB, ACAP2, ACOT11, ACSF2, ACSL4, ACSS2, ACTA2, ACTB, ACTC1, ACTG1, ACTN1, ACTN4, ACTR1A, ADAM10, ADAMTS20, ADD1, ADNP, ADRM1,
AGK, AGPAT1, AGR2, AHNAK, AHNAK2, AIDA, AIFM2, AIMP1, AJAP1, AKR7A2, AKT1S1, ALPK3, ALYREF, ANAPC7, ANKFY1, ANKRD11, ANLN, ANPEP, ANXA1, ANXA11, ANXA2, ANXA3, ANXA4, ANXA5, ANXA6,
ANXA7, ANXA9, AP1B1, AP1G1, AP1M2, AP1S1, AP2A1, AP2A2, AP2B1, AP2M1, AP3B1, AP3D1, AP3M1, AP3S1, AP4B1, APOL2, APPL2, ARAF, ARAP1, ARAP3, ARCN1, ARF1, ARF4, ARF6, ARFGAP1,
ARFGEF1, ARFGEF2, ARFRP1, ARG1, ARHGAP1, ARHGAP17, ARHGAP18, ARHGAP35, ARHGAP8, ARHGDIB, ARHGEF1, ARHGEF10L, ARHGEF2, ARHGEF26, ARID4B, ARID5B, ARL1, ARL15, ARL2, ARL5A, ARL6IP1, ARL8A, ARL8B, ARPC3, ARRB1,
ASAH1, ASPSCR1, ATG3, ATG5, ATG7, ATM, ATP2B1, ATP2B2, ATP2B3, ATP2B4, ATP5F1C, ATP5PO, ATP6V0C, ATP6V0D1, ATP6V1A, ATP6V1B2, ATP6V1C1, ATP6V1C2, ATP6V1D, ATP6V1E1, ATP6V1G1, ATP6V1H, ATR, BABAM2, BAG6,
BAHCC1, BAIAP2, BAZ1A, BAZ1B, BCAP29, BCAP31, BCCIP, BET1, BICRA, BIN1, BLK, BLOC1S1, BLOC1S2, BLOC1S4, BLOC1S5, BLOC1S6, BNIP1, BORCS6, BPNT1, BPTF, BRD10, BRWD1, BUB1, BZW1, BZW2,
C11orf58, C4A, CAB39, CACNA1A, CACNA1B, CACNA1C, CACNA1D, CACNA1E, CACNA1G, CACNA2D2, CACNA2D3, CACNB1, CACNB2, CACNB3, CACNB4, CACNG2, CACNG4, CACYBP, CADPS2, CALCOCO2, CALD1, CALM1, CALR, CAND1, CANX,
CAP1, CAPG, CAPZA1, CAPZA2, CAPZB, CASK, CASP1, CASP3, CASP4, CATSPER1, CATSPER2, CATSPER3, CATSPER4, CATSPERB, CATSPERD, CATSPERG, CAVIN3, CBFB, CBS, CCDC22, CCDC50, CCM2L, CCND1, CD9, CDC23,
CDC26, CDC42, CDC42BPB, CDC42BPG, CDC42EP1, CDC42SE2, CDC5L, CDIPT, CDK1, CDK11A, CDK4, CDK5, CDK5RAP2, CDV3, CENPV, CEP170, CEP55, CEPT1, CES2, CFAP91, CFL1, CHAF1B, CHD3, CHD4, CHEK1,
CHMP1A, CHMP1B, CHMP2A, CHMP5, CHMP6, CHP1, CIB1, CISD2, CKAP4, CKAP5, CKB, CLASP2, CLCN7, CLEC11A, CLIC2, CLINT1, CLN5, CLPB, CLSTN1, CLTA, CLTC, CLTCL1, CNGA1, CNGB1, CNN2,
CNOT11, CNOT4, CNPY3, CNTN5, COASY, COG1, COG3, COG4, COG5, COG6, COMMD3, COPA, COPB1, COPB2, COPE, COPG1, COPG2, COPS2, COPS3, COPS4, COPS5, COPS6, COPS7A, COPS7B, COPS8,
COPZ1, CPLX1, CPNE1, CPNE3, CPSF2, CROCC, CSE1L, CSF1, CSMD2, CSNK1A1, CSNK1D, CSNK2A2, CST4, CTBP1, CTNNB1, CTNND1, CTR9, CTSA, CUL2, CUL3, CUL4A, CUX1, CYBA, CYFIP1, CYP2U1,
DACT1, DCTN2, DCTN3, DDX24, DDX47, DDX51, DENND3, DENND6B, DGKK, DGKQ, DHX58, DIAPH1, DIDO1, DIP2B, DIRAS2, DNAAF5, DNAH8, DNAJB12, DNM1L, DNM2, DNMBP, DOCK1, DOCK5, DOCK6, DOP1B,
DPM1, DRG1, DST, DSTN, DTNBP1, DTYMK, DUSP15, DUSP3, DYNC1H1, DYNC1I2, DYNC1LI1, DYNC1LI2, DYNLL1, DYNLRB1, ECPAS, ECSIT, EFHD2, EGFR, EHD1, EHD4, EHHADH, EIF2B1, EIF2B2, EIF2B3, EIF2B4,
EIF2B5, EIF2D, ELF3, ELFN1, ELMO1, ELMO3, ENO1, EP400, EPB41, EPB41L2, EPB41L5, EPC1, EPHA2, EPHB2, EPS8, EPS8L2, EPS8L3, ERBB3, ERBIN, ERGIC1, ERGIC2, ERGIC3, ERLIN1, ERLIN2, ERP44,
ESYT1, ETV3, ETV6, EXOC1, EXOC2, EXOC3, EXOC4, EXOC5, EXOC6, EXOC7, EXOC8, EXOSC1, EXPH5, EZR, FAF2, FAM117B, FANCD2, FANCI, FANCM, FASN, FASTKD1, FCER1A, FCER1G, FERMT1, FERMT3,
FGD3, FGD4, FGR, FIG4, FKBP1B, FLII, FLNA, FLNB, FLNC, FLOT1, FN1, FNBP1L, FNTB, FOSL2, FOXC2, FRMD6, FRMPD3, FRMPD4, FUBP1, FYN, FZD10, FZR1, G3BP1, G6PD, GAA,
GABRR1, GADD45GIP1, GALC, GAPDH, GAPVD1, GBA1, GBE1, GBF1, GDI1, GDI2, GEMIN5, GET3, GFPT1, GIGYF2, GLMN, GLYR1, GM2A, GNA11, GNAI1, GNAI2, GNAI3, GNAQ, GNAS, GNB1, GNE,
GOLGA7, GOLIM4, GOLPH3, GOLPH3L, GOLT1B, GOPC, GOSR1, GOSR2, GPA33, GPN1, GPR158, GPRC5A, GRB2, GRIPAP1, GRTP1, GSK3B, GTF3C4, GTPBP1, H1-1, H2AC4, H2AZ1, H2BC14, H3-3A, HADHB, HAUS1,
HAUS3, HAX1, HCFC1, HCFC2, HCK, HGS, HIP1, HIP1R, HIRA, HK1, HLA-A, HLA-B, HLA-C, HMGB1, HNRNPC, HOOK1, HOOK2, HOXA10, HOXB5, HSD17B4, HSPA1B, HSPB1, HTR3A, HTR3B, HTR3C,
HTR3D, HTT, HUWE1, IGF2BP2, IGHE, IL16, IL1B, ILF3, ILK, ILKAP, IMMT, INSM1, IPCEF1, IPO4, IPO5, IQGAP1, IQGAP2, IQGAP3, IRF9, IST1, ITGAL, ITPK1, ITPR1, ITPR2, ITPR3,
JAK1, JUN, KALRN, KANK2, KARS1, KAT5, KCNG3, KHDRBS1, KIAA0319, KIF11, KIF12, KIF1A, KIF20B, KIF2A, KIF4A, KIF5A, KIF5B, KIFC1, KLC1, KLC2, KLC4, KLF10, KMT2A, KNTC1, KPNB1,
LAMP1, LAMP2, LAMTOR3, LANCL1, LAP3, LASP1, LBX2, LCK, LCN12, LDHA, LEMD3, LGALS1, LGALS4, LGALS7B, LGMN, LGR5, LIMS1, LIN7C, LMO7, LOX, LPCAT1, LPCAT2, LPCAT3, LPCAT4, LRBA,
LRCH4, LRP10, LRP1B, LSG1, LTN1, LUZP1, LYN, MAD2L1, MAGEB10, MAGI1, MAP1A, MAP1S, MAP2K1, MAP2K2, MAP2K3, MAP2K4, MAP3K1, MAP3K5, MAP3K7, MAP7, MAP7D1, MAPK1, MAPK11, MAPK12, MAPK13,
MAPK14, MAPK3, MAPK7, MAPK8, MAPK8IP3, MAPKAPK2, MAPKAPK3, MAPKAPK5, MAPRE1, MARCKS, MARK2, MAST4, MATN4, MAX, MBOAT2, MCF2L2, MCM2, MCM4, MCOLN1, MCOLN2, MCOLN3, MCTP2, MED12L, MFHAS1, MIB1,
MIDEAS, MINPP1, MKNK1, MKNK2, MOB1B, MON2, MOSPD2, MRGBP, MROH1, MRPL14, MRTFA, MS4A2, MSN, MTOR, MTRF1, MUC3A, MUC5AC, MVB12A, MVP, MX1, MYC, MYH11, MYH14, MYH9, MYL12A,
MYL12B, MYL6, MYL6B, MYO18A, MYO1B, MYO1C, MYO1D, MYO1E, MYO1F, MYO6, MYO7B, MYOF, NAAA, NADSYN1, NAGLU, NAIP, NAP1L1, NAP1L4, NAPA, NAPG, NAV3, NCAPG, NCKAP1, NCOR1, NCOR2,
NCSTN, NEDD1, NEDD4, NEK6, NEK9, NEU1, NF1, NF2, NFIL3, NIBAN2, NKIRAS2, NOMO2, NPC1L1, NPM1, NPR1, NPTX2, NRAS, NRBP1, NRDC, NSF, NSMCE3, NTPCR, NUDC, NUP50, NUP98,
OBSCN, OLA1, OPHN1, ORAI1, OSBP, OSBPL10, OSBPL11, OSBPL3, OSBPL8, OTUD4, OXSR1, P2RX1, PACSIN2, PADI2, PAICS, PALD1, PCBP1, PCBP2, PCNA, PCTP, PCYOX1, PDCD4, PDCD6, PDCD6IP, PDHA2,
PDIA3, PDLIM4, PDS5A, PDS5B, PDXK, PDZD8, PEMT, PFDN2, PFKFB2, PFKL, PFKM, PFKP, PGAM5, PGD, PHACTR4, PHB1, PHB2, PHF20, PHF6, PHGDH, PHLDA2, PHLDA3, PICK1, PIK3C2B, PIK3R1,
PIK3R4, PIN1, PIP, PIP4K2C, PITPNA, PITPNB, PITPNM1, PITX2, PKM, PKN2, PLA2G4B, PLA2G5, PLCD3, PLEC, PLEK2, PLEKHA1, PLEKHA2, PLEKHA5, PLEKHA7, PLEKHF2, PLEKHG3, PLEKHH1, PLIN3, PLOD2, PLS1,
PMF1, PML, POLG, POLR3A, POP4, PPA2, PPIA, PPIB, PPIP5K2, PPM1A, PPM1B, PPP1CA, PPP1CB, PPP1R7, PPP1R9B, PPP2CA, PPP2R1A, PPP2R1B, PPP2R2A, PPP2R3B, PPP4R3A, PPP5C, PPT1, PRAF2, PRDX1,
PREX2, PRG4, PRKAA1, PRKAB1, PRKAG1, PRKAR1B, PRKAR2A, PRKCA, PRKCB, PRKCD, PRKCE, PRKCG, PRKCH, PRKCI, PRKCQ, PRKCZ, PRKD1, PRKD2, PRKD3, PRKDC, PRPS2, PRR11, PRRC2A, PSAP, PSEN1,
PSMA3, PSMC1, PSMD2, PTBP1, PTER, PTK2, PTK2B, PTP4A1, PTPN1, PTPN6, PTPN9, PYGB, QPCTL, RAB10, RAB11A, RAB11B, RAB11FIP5, RAB13, RAB14, RAB17, RAB18, RAB19, RAB1A, RAB1B, RAB20,
RAB21, RAB23, RAB25, RAB2A, RAB33B, RAB35, RAB3GAP1, RAB3GAP2, RAB43, RAB5A, RAB5B, RAB5C, RAB6A, RAB7A, RAB8A, RAB9A, RABAC1, RABEP1, RABL2A, RABL3, RABL6, RAC1, RAC2, RACGAP1, RACK1,
RAD50, RAG1, RALA, RALB, RALGAPA1, RAN, RANBP1, RANBP17, RANGAP1, RAP1A, RAP1GDS1, RAP2B, RAPGEF4, RASL11A, RB1, RBFA, RBFOX2, RBM10, RBM39, RBX1, RCC2, RELA, REPS1, RFX7, RHEB,
RHOA, RHOC, RHOF, RHOG, RHOT1, RHOT2, RIC8A, RIF1, RIMS1, RIMS2, RIN1, RINT1, RMND1, ROCK1, RPL26L1, RPP30, RPRD2, RPS16, RPS2, RPS21, RPS27L, RPS6KA1, RPS6KA3, RPS6KA4, RPS6KA5,
RRAS, RRAS2, RRM1, RRP1B, RSF1, RSU1, RTN3, RUFY1, RUNX1, RUNX2, RUVBL2, RYR1, RYR2, RYR3, S100A9, SACM1L, SACS, SAMD9L, SAR1A, SAR1B, SBNO2, SCAMP1, SCAMP2, SCAMP3, SCAMP4,
SCARB2, SCFD1, SCFD2, SCP2, SCYL1, SDF4, SDHA, SEC11C, SEC22B, SEC23A, SEC31A, SEC61A1, SEC61B, SEC61G, SEL1L, SELENBP1, SEPTIN10, SEPTIN11, SEPTIN14, SEPTIN2, SEPTIN7, SEPTIN8, SEPTIN9, SERBP1, SERPINB1,
SERPINB6, SERPINH1, SET, SETX, SFT2D2, SFT2D3, SGK3, SGO2, SGTA, SH2D3A, SH3BP1, SH3GL2, SH3GLB1, SH3GLB2, SH3RF1, SHANK2, SHB, SHBG, SHD, SHE, SIGMAR1, SIPA1L3, SKP1, SLC24A1, SLC24A2,
SLC25A10, SLC25A33, SLC30A9, SLK, SMAD2, SMAD4, SMARCA5, SMC1A, SMC2, SMC3, SMC4, SMC6, SMG1, SMTN, SMYD4, SNAP23, SNAP29, SNAPIN, SNF8, SNPH, SNRPD2, SNRPF, SNTB2, SNX1, SNX12,
SNX13, SNX14, SNX15, SNX17, SNX19, SNX2, SNX27, SNX3, SNX4, SNX5, SNX6, SNX7, SNX8, SNX9, SORBS1, SPATA31H1, SPC25, SPECC1L, SPTAN1, SPTBN1, SQOR, SRC, SRI, SRP14, SRP68,
SRP72, SSRP1, ST13P4, ST6GALNAC6, STAG1, STAM, STAMBPL1, STARD10, STARD5, STARD7, STAT1, STAT3, STAT5A, STAT5B, STAT6, STEAP3, STIM1, STK38, STK39, STOML2, STRN3, STX12, STX16, STX17, STX18,
STX3, STX4, STX5, STX7, STXBP2, STXBP3, SUCLG1, SUCLG2, SUPT16H, SWAP70, SYK, SYNE1, SYNE2, SYNJ2BP, TAF2, TAGLN2, TALDO1, TAOK1, TAOK3, TAP1, TAP2, TBC1D1, TBC1D10B, TBC1D15, TBC1D17,
TBC1D4, TBC1D9B, TBL2, TDG, TEC, TELO2, TENM2, TEX2, TFRC, TGFBRAP1, TJP1, TJP2, TKFC, TLN1, TLN2, TM9SF1, TMED1, TMED10, TMEM131L, TMPO, TMPRSS11A, TNFAIP8, TNFRSF18, TNK1, TNPO1,
TNR, TNS2, TOM1, TP53BP2, TP53I3, TPCN1, TPCN2, TPH1, TPM3, TPP1, TPT1, TPX2, TRABD2A, TRAK1, TRAP1, TRAPPC3, TRAPPC4, TRAPPC5, TRDN, TRIM24, TRIM28, TRPA1, TRPC1, TRPC3, TRPC4,
TRPC4AP, TRPC5, TRPC6, TRPC7, TRPM1, TRPM2, TRPM3, TRPM6, TRPM7, TRPM8, TRPV1, TRPV2, TRPV3, TRPV4, TRPV5, TRPV6, TRRAP, TSC1, TSG101, TTC19, TTC39B, TTI1, TUBA4A, TUBB3, TUBB6,
TUBGCP2, TUFM, TXLNA, TXLNG, TXN, UBA1, UBA52, UBC, UBE2O, UBQLN1, UBTF, UBXN1, UCHL3, UHRF1, ULK3, UNC45A, UNC93B1, UQCRFS1, URGCP, USE1, USH1C, USO1, USP10, USP36, USP48,
USP8, USP9X, VAC14, VAMP3, VAMP7, VAMP8, VAPA, VAPB, VASP, VAV2, VIM, VIPAS39, VPS11, VPS16, VPS18, VPS25, VPS26A, VPS28, VPS29, VPS33A, VPS33B, VPS35, VPS36, VPS37B, VPS39,
VPS45, VPS4A, VPS4B, VPS51, VPS52, VRK1, VSNL1, VTA1, VTI1A, WASF2, WASH2P, WASHC2A, WASHC4, WASHC5, WASL, WDFY1, WDFY3, WDR11, WIPF1, WLS, XKRX, XPO1, XPO4, XPO5, XPO7,
XPOT, XYLT1, YAF2, YES1, YIF1A, YKT6, ZBTB18, ZBTB40, ZC3H18, ZC3H7B, ZFHX3, ZFPL1, ZFYVE1, ZNF106, ZNF354B, ZNF541, ZNF586, ZNF703, ZNF740, ZW10, ZWILCH, ZWINT, ZZEF1
